Set: RYK
Species: Homo sapiens
Database: Harmonizome dataset Pathway Commons Protein-Protein Interactions
Description: receptor-like tyrosine kinase. The protein encoded by this gene is an atypical member of the family of growth factor receptor protein tyrosine kinases, differing from other members at a number of conserved residues in the activation and nucleotide binding domains. This gene product belongs to a subfamily whose members do not appear to be regulated by phosphorylation in the activation segment. It has been suggested that mediation of biological activity by recruitment of a signaling-competent auxiliary protein may occur through an as yet uncharacterized mechanism. The encoded protein has a leucine-rich extracellular domain with a WIF-type Wnt binding region, a single transmembrane domain, and an intracellular tyrosine kinase domain. This protein is involved in stimulating Wnt signaling pathways such as the regulation of axon pathfinding. Alternative splicing results in multiple transcript variants encoding distinct isoforms. [provided by RefSeq, Feb 2012] (NCBI Entrez Gene Database, 6259)
Link: http://www.ncbi.nlm.nih.gov/gene/6259
Set type: interacting protein
Association: protein-protein associations from low-throughput or high-throughput protein-protein interaction data
Measurement: association by data aggregation

Genes (109):
- ABI1 (abl interactor 1)
- ADCY8 (adenylate cyclase 8)
- ADGRA2 (adhesion G protein-coupled receptor A2)
- ADGRA3 (adhesion G protein-coupled receptor A3)
- AGK (acylglycerol kinase)
- AIFM1 (apoptosis inducing factor mitochondria associated 1)
- APLP2 (amyloid beta precursor like protein 2)
- APOA2 (apolipoprotein A2)
- ATP2A2 (ATPase sarcoplasmic/endoplasmic reticulum Ca2+ transporting 2)
- CANX (calnexin)
- CAPNS1 (calpain small subunit 1)
- CD276 (CD276 molecule)
- CDC37 (cell division cycle 37, HSP90 cochaperone)
- CDH1 (cadherin 1)
- CDH2 (cadherin 2)
- CDHR1 (cadherin related family member 1)
- CDK1 (cyclin dependent kinase 1)
- CELSR1 (cadherin EGF LAG seven-pass G-type receptor 1)
- CELSR2 (cadherin EGF LAG seven-pass G-type receptor 2)
- CELSR3 (cadherin EGF LAG seven-pass G-type receptor 3)
- CFTR (CF transmembrane conductance regulator)
- CLCA1 (chloride channel accessory 1)
- CLINT1 (clathrin interactor 1)
- CLTCL1 (clathrin heavy chain like 1)
- CNNM2 (cyclin and CBS domain divalent metal cation transport mediator 2)
- CNNM3 (cyclin and CBS domain divalent metal cation transport mediator 3)
- CTNNA1 (catenin alpha 1)
- CTNNB1 (catenin beta 1)
- CYFIP1 (cytoplasmic FMR1 interacting protein 1)
- DCHS1 (dachsous cadherin-related 1)
- DSC2 (desmocollin 2)
- DSC3 (desmocollin 3)
- DSG2 (desmoglein 2)
- DYNC1H1 (dynein cytoplasmic 1 heavy chain 1)
- ELAVL1 (ELAV like RNA binding protein 1)
- ELOB (elongin B)
- EPHA4 (EPH receptor A4)
- EPHB2 (EPH receptor B2)
- EPHB3 (EPH receptor B3)
- EXO1 (exonuclease 1)
- FAT3 (FAT atypical cadherin 3)
- FAT4 (FAT atypical cadherin 4)
- FREM2 (FRAS1 related extracellular matrix 2)
- FZD8 (frizzled class receptor 8)
- GNA11 (G protein subunit alpha 11)
- GRN (granulin precursor)
- HAX1 (HCLS1 associated protein X-1)
- HCLS1 (hematopoietic cell-specific Lyn substrate 1)
- HSPA1B (heat shock protein family A (Hsp70) member 1B)
- HSPA7 (heat shock protein family A (Hsp70) member 7 (pseudogene))
- HSPA9 (heat shock protein family A (Hsp70) member 9)
- HSPB1 (heat shock protein family B (small) member 1)
- ITM2B (integral membrane protein 2B)
- ITM2C (integral membrane protein 2C)
- KPNB1 (karyopherin subunit beta 1)
- LIMA1 (LIM domain and actin binding 1)
- LIN7C (lin-7 cell polarity scaffold C)
- MAPK1 (mitogen-activated protein kinase 1)
- MAPK3 (mitogen-activated protein kinase 3)
- MIB1 (MIB E3 ubiquitin protein ligase 1)
- NCKAP1 (NCK associated protein 1)
- NCR3LG1 (natural killer cell cytotoxicity receptor 3 ligand 1)
- NOMO3 (NODAL modulator 3)
- NPEPPS (aminopeptidase puromycin sensitive)
- NPM1 (nucleophosmin 1)
- NRP2 (neuropilin 2)
- NUP93 (nucleoporin 93)
- OSGEP (O-sialoglycoprotein endopeptidase)
- PARP1 (poly(ADP-ribose) polymerase 1)
- PCDH20 (protocadherin 20)
- PCDH7 (protocadherin 7)
- PCDH9 (protocadherin 9)
- PCDHGA11 (protocadherin gamma subfamily A, 11)
- PCMT1 (protein-L-isoaspartate (D-aspartate) O-methyltransferase)
- PCNA (proliferating cell nuclear antigen)
- PRKDC (protein kinase, DNA-activated, catalytic subunit)
- PSAP (prosaposin)
- PTK7 (protein tyrosine kinase 7 (inactive))
- PTPRF (protein tyrosine phosphatase receptor type F)
- PTPRS (protein tyrosine phosphatase receptor type S)
- RHOT2 (ras homolog family member T2)
- SEC61A1 (SEC61 translocon subunit alpha 1)
- SNHG32 (small nucleolar RNA host gene 32)
- SQOR (sulfide quinone oxidoreductase)
- ST13 (ST13 Hsp70 interacting protein)
- TFRC (transferrin receptor)
- TIAM1 (TIAM Rac1 associated GEF 1)
- TIMM50 (translocase of inner mitochondrial membrane 50)
- TJP1 (tight junction protein 1)
- TJP3 (tight junction protein 3)
- TMED10 (transmembrane p24 trafficking protein 10)
- TMEM59 (transmembrane protein 59)
- TMOD3 (tropomodulin 3)
- TP53 (tumor protein p53)
- TPM3 (tropomyosin 3)
- TRAP1 (TNF receptor associated protein 1)
- UBC (ubiquitin C)
- VIM (vimentin)
- VPS26A (VPS26 retromer complex component A)
- VPS35 (VPS35 retromer complex component)
- WASF1 (WASP family member 1)
- WASF2 (WASP family member 2)
- WASF3 (WASP family member 3)
- WFS1 (wolframin ER transmembrane glycoprotein)
- WNT1 (Wnt family member 1)
- WNT3A (Wnt family member 3A)
- WSB1 (WD repeat and SOCS box containing 1)
- XPNPEP3 (X-prolyl aminopeptidase 3)
- XPO1 (exportin 1)
